GO term: cytoskeletal adaptor activity
Species: Caenorhabditis elegans
Database: Gene Ontology annotations
Description: The binding activity of a protein that brings together a cytoskeletal protein (either a microtubule or actin filament, spindle pole body, or protein directly bound to them) and one or more other molecules, permitting them to function in a coordinated way.
Identifier: GO:0008093
Parent terms: is a protein-macromolecule adaptor activity
Child terms with annotated genes: cytoskeletal protein-membrane anchor activity (8)
Aspect: molecular function
Evidence codes: IBA biological aspect of ancestor; IEA electronic annotation; IMP mutant phenotype

Genes annotated directly (3):
- bicd-1 (Protein bicaudal D homolog): enables, IEA
- erm-1 (Moesin/ezrin/radixin homolog 1): enables, IMP PMID:15177034
- insc-1 (Protein inscuteable homologue C-terminal domain-containing protein): enables, IBA

Further genes annotated to more specific terms (8):
arp-1, dnc-2, F01G10.5, F42C5.9, H05L14.3, hipr-1, lin-5, tag-138
